Relations of Homo sapiens EBLN2 in curated interaction databases, through Pathway Commons

EBLN2 interacts with AP1S1 (IntAct/BioGRID) [PMID 17353931]; ATG12 (IntAct) [PMID 17353931]; CAB39 (IntAct/BioGRID) [PMID 17353931]; FANCC (BioGRID) [PMID 17353931]; GNA13 (BioGRID) [PMID 33961781]; PRKAB1 (IntAct) [PMID 17353931]; RAB5IF (IntAct) [PMID 17353931]; SCGN (BioGRID) [PMID 33961781]; STK16 (IntAct/BioGRID) [PMID 17353931]; TUSC2 (IntAct/BioGRID) [PMID 17353931]; WRAP73 (IntAct/BioGRID) [PMID 17353931].